Set: ccbe1
Organism: Homo sapiens
Source: Harmonizome dataset GeneRIF Biological Term Annotations
Set type: biological term
Association: gene-biological term associations from literature-supported statements describing functions of genes
Measurement: association by literature curation
collagen and calcium binding EGF domains 1. This gene is thought to function in extracellular matrix remodeling and migration. It is predominantly expressed in the ovary, but down regulated in ovarian cancer cell lines and primary carcinomas, suggesting its role as a tumour suppressor. Mutations in this gene have been associated with Hennekam lymphangiectasia-lymphedema syndrome, a generalized lymphatic dysplasia in humans. [provided by RefSeq, Mar 2010] (NCBI Entrez Gene Database, 147372)

Genes (2):
FAT4, CCBE1
